CUL2
Homo sapiens, miEAA, NPInter precursor

microRNAs (4):
- hsa-mir-194-2
- hsa-mir-98
- hsa-mir-99a
- hsa-mir-4326
